# hypothyroidism, congenital, nongoitrous, 5

Organism: Homo sapiens
Source: GenCC gene-disease validity submissions

Genes (1):
- NKX2-5 (NK2 homeobox 5): moderate (autosomal dominant, Ambry Genetics); limited (unknown, Labcorp Genetics (formerly Invitae)) PMID:16418214 PMID:21450989; definitive (autosomal dominant, G2P) PMID:16418214

Identifier: MONDO:0009154
